Disease: panic disorder
Species: Caenorhabditis elegans
Database: Alliance of Genome Resources disease annotations
Description: An anxiety disorder that is characterized by unexpected and repeated episodes of intense fear accompanied by physical symptoms that may include chest pain, heart palpitations, shortness of breath, dizziness, or abdominal distress.
Identifier: DOID:594
Synonyms: panic anxiety syndrome; Panic Attack; Panic Attacks; Panic Disorders
Parent terms: is a anxiety disorder
Evidence codes: IEA electronic annotation

Associated genes (5):
- ser-4 (G-protein coupled receptors family 1 profile domain-containing protein): implicated via orthology, IEA based on HTR1A (Hsa), Htr1a (Rno)
- ser-2 (G-protein coupled receptors family 1 profile domain-containing protein;Tyramine receptor Ser-2): implicated via orthology, IEA based on HTR1A (Hsa), Htr1a (Rno)
- ckr-2 (G-protein coupled receptors family 1 profile domain-containing protein): implicated via orthology, IEA based on CCKBR (Hsa)
- tph-1 (Biopterin-dependent aromatic amino acid hydroxylase family profile domain-containing protein): implicated via orthology, IEA based on TPH2 (Hsa) | marker via orthology, IEA based on Tph2 (Rno)
- amx-2 (monoamine oxidase): implicated via orthology, IEA based on MAOA (Hsa)
